Organism: Rattus norvegicus
Source: Rat Genome Database disease ontology annotations
Evidence codes: ISO sequence orthology

Genes annotated directly (2):
- Epo (erythropoietin): ISO from ClinVar; ISO from OMIM
- Ikzf1 (IKAROS family zinc finger 1): ISO from ClinVar PMID:28492532

Disease: Diamond-Blackfan Anemia-Like
Identifier: DOID:9009142
Synonyms: DBAL
Parent terms: is a Diamond-Blackfan anemia
